Organism: Homo sapiens
Source: miEAA, GO Annotations indirect mature

microRNAs (18):
hsa-miR-370-5p, hsa-miR-6867-5p, hsa-miR-644a, hsa-miR-574-5p, hsa-miR-4434, hsa-miR-4531, hsa-miR-3650, hsa-miR-493-3p, hsa-miR-147a, hsa-miR-7847-3p, hsa-miR-3974, hsa-miR-335-5p, hsa-miR-382-3p, hsa-miR-5703, hsa-miR-3911, hsa-miR-1193, hsa-miR-6770-5p, hsa-miR-4516

microRNA set: proximal neuron projection (GO:1990769)
